NIPSNAP2 (Homo sapiens): relations recorded in curated interaction databases

NIPSNAP2 interacts with AATF (BioGRID) [PMID 31363146]; ABCF1 (DIP) [PMID 26751641]; ACADVL (HPRD) [PMID 16212417]; ACTB (HPRD) [PMID 16212417]; ACTG1 (HPRD) [PMID 16212417]; ACTG2 (HPRD) [PMID 16212417]; ACTN4 (BioGRID/HPRD) [PMID 16212417, 31536960]; ALB (HPRD) [PMID 16212417]; ALDH9A1 (BioGRID) [PMID 20562859]; AMOT (IntAct/BioGRID) [PMID 24255178]; ANKFY1 (IntAct/BioGRID) [PMID 20562859]; ANP32B (HPRD) [PMID 16212417]; AP2A1 (DIP) [PMID 26751641]; APOL2 (BioGRID) [PMID 31536960]; ATG13 (BioGRID) [PMID 35545034]; ATP1A1 (BioGRID) [PMID 31536960]; ATP1B1 (BioGRID) [PMID 31536960]; ATP5PB (BioGRID) [PMID 31536960]; ATP5PD (BioGRID) [PMID 31536960]; ATP5PO (BioGRID) [PMID 31536960]; ATP6V0C (BioGRID) [PMID 31536960]; AUH (BioGRID) [PMID 31536960]; BTF3 (BioGRID) [PMID 33644029]; C19orf53 (DIP) [PMID 26751641]; C1QBP (HPRD) [PMID 16212417].
NIPSNAP2 interacts with CANX (BioGRID) [PMID 31536960]; CAPRIN1 (BioGRID) [PMID 31536960]; CD44 (IntAct/BioGRID) [PMID 28514442]; CD96 (BioGRID) [PMID 26186194]; CDH1 (IntAct/BioGRID/HPRD) [PMID 16212417]; CFTR (IntAct) [PMID 36012204]; CHD1 (DIP) [PMID 26751641]; CLPP (BioGRID) [PMID 31056398, 32628020]; COPB2 (DIP) [PMID 26751641]; COQ9 (BioGRID) [PMID 27499296]; COX4I1 (BioGRID) [PMID 31536960]; COX5A (BioGRID) [PMID 31536960]; COX6C (BioGRID) [PMID 31536960]; COX7A2L (BioGRID) [PMID 31536960]; COX7B (BioGRID) [PMID 31536960]; COX7C (BioGRID) [PMID 31536960]; COX8A (BioGRID) [PMID 31536960]; CRAT (BioGRID) [PMID 33961781]; CTNNA1 (HPRD) [PMID 16212417]; CTNNB1 (BioGRID/HPRD) [PMID 16212417, 31536960]; CUL3 (IntAct/BioGRID) [PMID 21145461, 35563538]; CYB5A (BioGRID) [PMID 31536960]; CYC1 (BioGRID) [PMID 31536960]; DCP2 (IntAct/BioGRID) [PMID 26186194, 28514442]; DDX24 (DIP) [PMID 26751641].
NIPSNAP2 interacts with DDX39A (BioGRID) [PMID 20562859]; DHX9 (DIP) [PMID 26751641]; EEF1D (BioGRID) [PMID 31536960]; EFTUD2 (BioGRID) [PMID 28515276]; EGLN3 (BioGRID) [PMID 26972000]; EIF3I (BioGRID) [PMID 31536960]; ESR2 (BioGRID) [PMID 29509190]; FGFR3 (IntAct/BioGRID) [PMID 35384245]; FKBP4 (IntAct/BioGRID) [PMID 20562859]; FOXO3 (IntAct/BioGRID) [PMID 20562859]; GABARAP (IntAct/BioGRID) [PMID 20562859, 25126726]; GABARAPL1 (IntAct/BioGRID) [PMID 20562859]; GABARAPL2 (IntAct/BioGRID) [PMID 17353931, 20562859]; GANAB (IntAct/BioGRID) [PMID 20562859, 31536960]; GNG12 (BioGRID) [PMID 31536960]; HADHA (IntAct/BioGRID) [PMID 20562859, 31536960]; HADHB (BioGRID) [PMID 31536960]; HIF1AN (BioGRID) [PMID 26972000]; HK1 (IntAct/BioGRID) [PMID 20562859]; HLA-DPB1 (BioGRID) [PMID 33961781]; HMOX1 (BioGRID) [PMID 33961781]; HNRNPU (BioGRID) [PMID 31536960]; HSF1 (BioGRID) [PMID 36339263]; HSP90AA1 (HPRD) [PMID 16212417]; HSPA1A (HPRD) [PMID 16212417].
NIPSNAP2 interacts with HSPA1B (HPRD) [PMID 16212417]; HSPA5 (HPRD) [PMID 16212417]; HSPA9 (HPRD) [PMID 16212417]; HSPD1 (IntAct/BioGRID/HPRD) [PMID 16212417, 26496610, 29568061, 33961781]; IFITM1 (BioGRID) [PMID 34709727]; IFITM3 (BioGRID) [PMID 34709727]; IMPDH2 (BioGRID) [PMID 35831314]; ITFG1 (BioGRID) [PMID 25437307]; JMJD6 (IntAct/BioGRID) [PMID 24981860]; JUN (IntAct) [PMID 25609649]; KCNJ2 (IntAct) [PMID 32541000]; KDM1A (IntAct/DIP) [PMID 26751641]; KEAP1 (IntAct/BioGRID) [PMID 19615732]; KIF2A (DIP) [PMID 26751641]; KLHL22 (IntAct/BioGRID) [PMID 28514442, 33961781]; KRT1 (HPRD) [PMID 16212417]; KRT18 (HPRD) [PMID 16212417]; KRT8 (HPRD) [PMID 16212417]; KRT9 (HPRD) [PMID 16212417]; LAMTOR1 (BioGRID) [PMID 31536960]; LARS1 (IntAct/BioGRID) [PMID 20562859]; LMNA (HPRD) [PMID 16212417]; LONP1 (BioGRID) [PMID 20562859]; LRRK2 (IntAct) [PMID 31046837]; MAP1LC3A (IntAct/BioGRID) [PMID 20562859, 24067654].
NIPSNAP2 interacts with MAP1LC3B (IntAct/BioGRID) [PMID 20562859, 31006538]; MAP1LC3C (IntAct) [PMID 20562859]; MAPT (IntAct) [PMID 35063084]; MARCHF5 (BioGRID) [PMID 32877691]; MDH2 (BioGRID) [PMID 32877691]; MFN2 (BioGRID) [PMID 32877691]; MGST3 (BioGRID) [PMID 31536960]; MOV10 (BioGRID) [PMID 22658674]; MT-CO2 (BioGRID) [PMID 31536960]; MTA2 (IntAct/BioGRID) [PMID 20562859]; MTHFD1 (DIP) [PMID 26751641]; NAMPT (BioGRID) [PMID 20562859]; NAP1L1 (BioGRID) [PMID 31536960]; NASP (BioGRID) [PMID 31536960]; NBR1 (BioGRID) [PMID 33226137]; NCL (BioGRID) [PMID 31536960]; NDUFA4 (BioGRID) [PMID 27499296]; NIPSNAP1 (IntAct/BioGRID) [PMID 20562859, 26496610, 31536960]; NPC1 (BioGRID) [PMID 33144569]; NPEPPS (IntAct/BioGRID) [PMID 20562859]; NRP1 (BioGRID) [PMID 34709727]; NTRK1 (BioGRID) [PMID 25921289]; NUDCD1 (IntAct) [PMID 29021621]; NXF1 (BioGRID) [PMID 22658674]; OSBPL10 (IntAct/BioGRID) [PMID 19615732].
NIPSNAP2 interacts with PA2G4 (IntAct/BioGRID) [PMID 20562859]; PARP1 (IntAct/BioGRID) [PMID 20562859, 35013556]; PDHB (BioGRID) [PMID 31536960]; PFAS (IntAct/BioGRID) [PMID 20562859]; PFKP (IntAct/BioGRID) [PMID 20562859]; PGK1 (IntAct/BioGRID) [PMID 20562859]; PGRMC1 (BioGRID) [PMID 31536960]; PGRMC2 (BioGRID) [PMID 31536960]; PHB1 (BioGRID) [PMID 31536960]; PHB2 (BioGRID) [PMID 31536960]; PIPOX (HPRD) [PMID 16212417]; PLCB4 (DIP) [PMID 26751641]; PLEKHA4 (BioGRID) [PMID 31091453]; PML (BioGRID) [PMID 31536960]; POLR2E (HPRD) [PMID 16212417]; PPP1R3B (BioGRID) [PMID 26186194]; PRDX1 (DIP) [PMID 26751641]; PRKCI (IntAct/BioGRID) [PMID 14676191, 31980649]; PRKCSH (BioGRID) [PMID 31536960]; PRKCZ (IntAct/BioGRID) [PMID 28514442, 31980649, 32707033, 33961781]; PRKDC (IntAct/BioGRID) [PMID 20562859]; PRNP (BioGRID) [PMID 21301993]; PTGES3 (BioGRID) [PMID 31536960]; PTMA (BioGRID) [PMID 31536960]; PYGM (IntAct/BioGRID) [PMID 23414517].
NIPSNAP2 interacts with PYROXD1 (IntAct/BioGRID) [PMID 30021884]; RALA (BioGRID) [PMID 31536960]; RCN1 (BioGRID) [PMID 31536960]; RHOH (BioGRID) [PMID 31871319]; RHOJ (BioGRID) [PMID 31871319]; RHOQ (BioGRID) [PMID 31871319]; RPN1 (BioGRID) [PMID 31536960]; RUVBL2 (BioGRID) [PMID 35831314]; RYBP (IntAct) [PMID 34316702]; SAMM50 (BioGRID) [PMID 34037656]; SCLT1 (IntAct/BioGRID) [PMID 26638075]; SEC22B (BioGRID) [PMID 31536960]; SET (HPRD) [PMID 16212417]; SF3B5 (IntAct/BioGRID) [PMID 26496610]; SFPQ (DIP) [PMID 26751641]; SFXN1 (BioGRID) [PMID 31536960]; SLC25A24 (BioGRID) [PMID 31536960]; SLC25A46 (BioGRID) [PMID 32877691]; SLC3A2 (BioGRID) [PMID 31536960]; SLC4A1 (BioGRID) [PMID 31536960]; SMC2 (DIP) [PMID 26751641]; SQSTM1 (IntAct/BioGRID) [PMID 20562859, 26043024, 30581152, 34037656]; SRSF1 (BioGRID) [PMID 31536960]; SRSF3 (DIP) [PMID 26751641]; TARS1 (IntAct/BioGRID) [PMID 20562859].
NIPSNAP2 interacts with TFG (HPRD) [PMID 16212417]; TGM2 (HPRD) [PMID 16212417]; TMEM17 (IntAct/BioGRID) [PMID 26638075]; TMLHE (BioGRID) [PMID 33961781]; TNIP2 (BioGRID) [PMID 27609421]; TRIM37 (BioGRID) [PMID 33194618]; TRIM5 (BioGRID) [PMID 35545034]; TRIM67 (BioGRID) [PMID 36215168]; ULK1 (IntAct) [PMID 20562859]; VAPB (BioGRID) [PMID 31536960]; VCP (BioGRID) [PMID 23443559, 31536960]; VDAC2 (BioGRID) [PMID 31536960]; VWA8 (BioGRID) [PMID 32877691]; WARS1 (BioGRID) [PMID 20562859]; WBP11 (IntAct/BioGRID) [PMID 26496610]; XPO1 (BioGRID) [PMID 26673895]; XRCC5 (HPRD) [PMID 16212417]; XRN2 (DIP) [PMID 26751641]; ZC3H18 (BioGRID) [PMID 29298432]; ZRANB1 (BioGRID) [PMID 35944360].